Organism: Homo sapiens
Source: ChEA3 tissue library, circulatory
Content: genes co-expressed with the factor in samples of this tissue

Co-expressed genes (300):
ZNF283, ASH1L, ZNF638, VCPIP1, PARGP1, ARID2, RP11-453N18.1, SHPRH, GPATCH2L, ZNF518A, BAZ2B, MTO1, ATG2B, OXNAD1, MON2, CCNT2, CPLANE1, CCDC144BP, VPS13B, EFCAB13, EFCAB5, VPS54, AKAP9, PTAR1, CEP350,
GALR1, KIAA2012, SOS2, MED13, ZNF160, TASOR, MCPH1, USP15, CEP85L, ZNF587B, ATAD2B, SETX, CRLF3, ZNF615, USP33, LNPEP, ZNF292, UBR2, KANSL1L, ZNF670-ZNF695, RICTOR, PLG, FER, SNX13, DMXL1,
RP11-646I6.3, FAM135A, VPS13C, SPEF2, CTD-2554C21.2, POLR1HASP, ZMYM6, ZNF782, TAOK1, PGBD2, RBAK, ZNF619, ZFP14, FNTA, CHD9, TOGARAM1, ZNF33A, ZNF808, ZNF280D, SMG1P1, RALGAPA1, ZNF470, CAPS2, BRWD1, PPP1R12A,
CAPN7, MLH3, KIDINS220, JMJD1C, RP11-1023L17.1, ABCA5, BLTP1, HELZ, KMT2C, TRAPPC3L, XRN1, DOP1A, KIAA0825, OLA1P3, USP34, AKR1B15, MYO9A, ZNF233, STK33, AC024560.3, ZNF37A, RUFY3, VNN3P, SMG1P3, TIGD1,
CCDC125, PHF3, ZNF549, N4BP2L2, SMAD2, ANKRD36B, PDXDC2P, ADH4, TMC2, LCOR, CEP162, UNC80, DST, NUFIP2, ALMS1, SREK1, DMTF1, CRYBG3, ZBTB44, FBXL3, CCDC186, ZNF141, ZC3H14, JAK2, PCM1,
MBD5, VPS13D, ZBTB37, ZNF451, ERVW-1, RP11-274B21.1, TET1, CCDC171, DELEC1, ESCO1, SAMD8, ZMYM2, ERCC6L2, INO80D, ZNF445, ZNF471, CYB5R4, NPHP3, REV1, NFX1, AL023806.1, LRIG2, EYS, RAPGEF6, SENP6,
DENND4C, BRWD3, AC008072.1, PRDM5, MKLN1, RIF1, ZNF441, TPH2, ZNF429, C12orf76, MED13L, UBN2, PCCA, CLK4, ERBIN, ZNF44, POLK, AP3B2, SNX29P2, CCDC122, PLEKHM3, CLHC1, ODF2L, ANGEL2, RGSL1,
ZNF264, PIKFYVE, AACSP1, SPATA6L, RP11-33B1.1, FEM1B, ZNF644, BRD10, SLC60A2, ZNF225, SMIM8, USP37, GOLGB1, C2orf92, ZC3H11A, USP24, AGO3, CFAP69, RP11-203I2.2, INTS6, NXNL2, FAM47E, FGF13, IGFL4, SPG11,
GCSAML, C8orf34, ZNF417, ANKRD36, HAPSTR1, CCDC7, GOLGA2P5, ZNF480, PTGR2, RP11-9J18.1, ZNF347, MYSM1, ZNF791, GGNBP1, SMG1, JMY, BCLAF3, RSBN1, CASP8AP2, PPIP5K2, PIK3CA, SLC6A20, UBR3, ZNF555, ZNF529,
ZDHHC17, WHAMMP3, IRAK1BP1, TET2, ZNF814, PTPN4, ANKRD36C, ZNF154, CCDC148, LINC02898, HMBOX1, BDP1, UBE3A, TBC1D32, CCDC30, DYNAP, ELF2, ZNF546, ASB4, CCDC83, RNPC3, RBM39, TUT4, LHFPL5, RP11-308D16.2,
DICER1, MARK3, TRIM23, RP11-277I20.2, S100PBP, TTBK2, CASD1, HIPK3, CFL1P1, ZNF510, TCP11L2, RABGAP1L, AFG1L, DNAJB14, TTC34, B4GALNT2, PHF20L1, MAGI2, LASP1NB, CLASP2, ZNF562, DGKH, ZSCAN30, UTS2B, SCAF11,
FAM135B, APPL1, RP11-455G16.1, OGA, MAK, ZFP30, DPY19L2P2, CECR7, CLOCK, PEX1, UBR5, CREB1, TBL1XR1, ARMC8, C4BPB, CEP95, AP002962.1, TEX35, ARHGEF6, GADL1, ARFGEF1, ZFYVE16, SERPINA10, ZNF254, USP45

Transcription factor: ZNF776 (zinc finger protein 776)
